Organism: Homo sapiens
Source: Orphanet rare diseases and associated genes

Associated genes (1):
- PTPN6 (protein tyrosine phosphatase non-receptor type 6): disease-causing germline mutation(s), PMID:21406173

Disease: Classic pyoderma gangrenosum
A rare subtype of pyoderma gangrenosum disease characterized by rapidly progressive, single or multiple, painful, aseptic ulcers which present overhanging, violaceous and undermined borders, surrounding induration and erythema, and granulation tissue (occasionally necrotic tissue and/or a purulent exudate) at the base, mainly affecting the legs (but other body surfaces may also be involved), leading to chronic ulcerations and often regressing with cribriform mutilating scars. The disease presents a chronic relapsing course and systemic features (e.g. fever, malaise, arthralgia, myalgia) may be associated.
Identifier: ORPHA:538863
Parent terms: is a Pyoderma gangrenosum
